Organism: Homo sapiens
Source: miEAA, NPInter mature

microRNAs (24):
- hsa-miR-181a-2-3p
- hsa-miR-1305
- hsa-miR-518a-3p
- hsa-miR-575
- hsa-miR-196b-3p
- hsa-miR-146b-3p
- hsa-miR-892a
- hsa-miR-3167
- hsa-miR-196a-3p
- hsa-miR-876-3p
- hsa-miR-539-5p
- hsa-miR-1197
- hsa-miR-330-3p
- hsa-miR-1976
- hsa-miR-130a-3p
- hsa-miR-3123
- hsa-miR-146a-3p
- hsa-miR-9-3p
- hsa-miR-527
- hsa-miR-326
- hsa-miR-3121-3p
- hsa-miR-4297
- hsa-miR-4252
- hsa-miR-769-3p

microRNA set: LPIN2
